# Inner phalangeal cell, Inner Ear

Organism: Mus musculus
Source: CellMarker 2.0
Tissue: Inner Ear
Condition: normal

Marker genes (1):
- Fabp7 (fatty acid binding protein 7, brain): experiment (PMID 34758021)

Papers: Lineage-tracing and translatomic analysis of damage-inducible mitotic cochlear progenitors identifies candidate genes regulating regeneration. PLoS biology 2021 (PMID 34758021)
